# Clark-Baraitser syndrome

Organism: Mus musculus
Source: Alliance of Genome Resources disease annotations
Evidence codes: IEA electronic annotation

An autosomal dominant intellectual developmental disorder that has material basis in heterozygous mutation in the TRIP12 gene on chromosome 2q36.

Associated genes (1):
- Trip12 (thyroid hormone receptor interactor 12): implicated via orthology, IEA based on TRIP12 (Hsa)

Identifier: DOID:0080234
Synonyms: autosomal dominant intellectual disability 49; autosomal dominant mental retardation 49; Baraitser Syndrome; CLABARS; MRD49
Parent terms: is a autosomal dominant intellectual developmental disorder; is a hydrocephalus; is a syndrome; is a Facies; is a Growth Disorders; is a obesity
